Organism: Homo sapiens
Source: ChEA3 tissue library, fibroblast
Content: genes co-expressed with the factor in samples of this tissue

Co-expressed genes (300):
ESRP1, TRIM71, WNK3, JARID2, GRID2, CECR2, LIN28B, FAM169A, USP44, IGF2BP1, STRBP, P2RY1, GABRB3, TRIM24, NR6A1, POU2F1, FHIP1A, ADGRV1, LIN28A, SALL4, L1TD1, CXADR, CHD7, VWDE, ACVR2B,
CRIPTO, ADD2, JMJD1C, MDN1, PREX2, TTC9, SALL2, RP11-255H23.2, FNBP1L, CCDC88C, TC2N, SEMA6A, BEND4, NKAIN1, KDM6A, NANOG, CRIP3, SEPHS1, DGKK, PHC1, PROKR1, SORL1, PROM1, F11R, PHF21B,
MAL2, AIF1L, IQGAP2, JADE1, FGFR2, GRK3, CCND2, ZNF462, VASH2, MYCN, HOOK1, SINHCAF, TUNAR, LCK, LRBA, ZFP42, KDF1, TDRP, CAMKV, CGNL1, PRKCQ, GCNT2, ALMS1, RP11-520B13.8, RP5-862P8.2,
PIM2, FZD3, TUBB2B, ARFGEF3, SNRPN, IL17RD, NLN, KDM1A, ZNF525, CD24, AASS, KLKB1, SYT6, COBL, TEX15, INPP5F, SMARCC1, KIF21B, ENTREP1, N4BP3, JPH1, SLC7A3, NELL2, VRTN, PHLPP1,
RYR2, MAP7, PLA2G3, LRRN1, HLA-DPB2, HTR7, AFDN, CALB1, USP9X, DUSP16, GLDC, CACNA1B, PRKX, ZNF732, STK26, RESF1, CHST4, TERF1, PLCH1, PPP1R16B, RASL11B, RBM47, TMEM125, MED12L, DENND1C,
KCNG3, ADCY2, IGSF21, FHDC1, RP11-78F17.3, PTPRZ1, C13orf42, GRIP1, PAK1, CBX2, MYO5C, GABRP, DNMT3B, FGFBP3, RCC2, CCDC141, MBTD1, AIF1, ANKRD18CP, DCP2, CUX2, UNC13A, RIMS4, ACACA, SYT2,
EPB41L4B, ZNF121, ARID3B, PRSS45P, ADAM22, SEPTIN3, FGF19, RAB11FIP4, PDE7A, KDM5B, GABRQ, NLGN4X, ZNF678, SCG3, PROK2, EPB41, POLR3G, VN1R51P, BNIP3P9, BNIP3P22, CBLC, EPHA1, EPCAM, PALD1, PPM1H,
NASP, NSD1, PAIP2B, MAP3K9, ZNF423, HMGB3, CDS1, AP1M2, KLHL23, CALN1, AK4, CORO2A, ATF7IP, GPR139, IGSF9B, TMEM151B, EIF4EBP2, RIMS3, PRDM14, AQP4, PLEKHG4B, HCN4, LRRC8B, N4BP2, KCNQ2,
ZNF93, SMIM24, KCNK5, CNOT1, PCDH11X, HSD17B4, IGF2BP3, WSCD1, NLRP2, GALNT17, PLEKHH1, PPM1E, ZNF204P, HOMER1, GLS2, CKMT1A, NSUN7, BPTF, AC018641.7, CYYR1, VANGL2, PDZD4, TMEM132B, ANOS1, TAF4B,
ZDHHC22, ANAPC1, DSG2, GRHL2, SET, GPRIN2, PHC1P1, FREM2, ZNF532, UGT3A2, PAICS, ZNF398, KLHDC7A, CNMD, MEX3A, ZBTB39, WNK2, TOX3, RCOR2, RP5-1155K23.4, TAFA4, SEMA4D, HMGCR, CDH3, HSD11B2,
PCDHAC1, EPHX3, XKR7, NKX1-2, PROKR2, PCDHA11, TICRR, OR13K1P, KDR, ZMYM2, FAR2P2, LRATD2, USP28, PCDH1, GPR19, GABRA5, B3GALT5, SBK1, MYSM1, SOX13, TBX22, RAB3C, SPINT1, HSP90AB1, IGDCC3,
CELSR3, LEMD1, FRAS1, NUDT10, LRP8, LIG3, STOX2, CLDN6, PSIP1, TCEAL2, FABP6, TENT5B, PTPRD, RAB25, JPH3, RP11-313J2.1, ZSCAN10, CCNB1IP1, NUP205, ATP8A1, ARHGAP19, KLHL4, SPTSSB, BRWD3, SYNE2

Transcription factor: TET1 (tet methylcytosine dioxygenase 1)
